# intermediate conductance calcium-activated potassium channel activity

Organism: Danio rerio
Source: Gene Ontology annotations
Aspect: molecular function
Evidence codes: IBA biological aspect of ancestor

Enables the transmembrane transfer of potassium by a channel with a unit conductance of 20 to 85 picoSiemens that opens in response to stimulus by internal calcium ions. Intermediate conductance calcium-activated potassium channels are more sensitive to calcium than are large conductance calcium-activated potassium channels. Transport by a channel involves catalysis of facilitated diffusion of a solute (by an energy-independent process) involving passage through a transmembrane aqueous pore or channel, without evidence for a carrier-mediated mechanism.

Genes annotated directly (1):
- kcnn4 (potassium intermediate/small conductance calcium-activated channel, subfamily N, member 4): enables, IBA

Identifier: GO:0022894
Synonyms: IK calcium-activated potassium channel activity; IK KCa channels; intermediate conductance KCa channels
Parent terms: is a calcium-activated potassium channel activity
